# ZNF473 (zinc finger protein 473)

Organism: Homo sapiens
Source: ChEA3 tissue library, ovary
Content: genes co-expressed with the factor in samples of this tissue

Co-expressed genes (300):
HNRNPK, ZBTB35, SERINC4, NPM1P29, HSP90AB3P, HSP90AA2P, RP11-578F21.3, ZBTB39, RPL5P4, MTND6P3, ZNF286A, GS1-124K5.12, RBM4B, SUCLG2P2, RPL13P4, TUBGCP5, RPL7P41, CSNK1A1, GDF9, GIN1, RPS6P25, CHEK1, CTD-2540L5.9, CCT3, PECR,
SETP4, SLC25A48, KHDRBS3, EEF1A1P22, KRT2, FANCE, HNRNPRP1, ZNF807P, PABPC1L2B, RP4-575N6.2, RPS8P3, DDX31, RP11-293A21.2, PAIP1P1, FTH1P23, AC004893.10, DOCK11P1, TM4SF20, SEC14L5, CTD-3035D6.1, DPH3P2, RPS27AP2, ZNF577, CTD-2014B16.2, XKR9,
GAPDHP40, TMEM186, SNX18P3, EEF2KMT, MPHOSPH10, NANOGNBP3, METTL5, PPM1N, ZNF326, DEMA1, FDPSP7, RP4-730K3.3, EEF1A1P15, P2RX3, NPIPA5, RPS20P24, SWAP70, GLRA3, TTC29, GS1-44D20.1, OR13I1P, RP11-211N8.3, CYP7B1, RRN3, TIMM21,
NOL12, RP5-827C21.1, AC073091.2, NPIPA8, PCDHB10, OR52X1P, RP11-416N13.1, RP11-506B6.7, RP11-162O14.1, RP11-162O14.2, SETD4, KCNQ5, SPDYE9, MYCT1, ADAM21P1, AC008746.5, ANKRD13C, RALGAPA1P1, SPDYA, DDX55, DHX9P1, GAPDHP46, RPF1, PDE4DIPP4, RBBP5,
KIF19, TMEM213, JKAMP, SH2D1B, RPL23AP36, MRPL45, MTND2P12, DALRD3, EEF1A1P3, FEM1AP4, RP11-274J7.3, GAB3, PHAF1, GS1-114I9.3, ZNF665, KAT2A, PRSS37, RP11-388M20.7, NADK2, TTLL5, CHST5, CHEK2, SLC35G4, MT-ND2, MARCKSL1P2,
RARS2, RBM11, TRNT1, RP11-404P21.8, CIRBP, ARPC5L, LRIG2, FKBP14, WASHC2FP, GPRASP3, PGAM4, HSP90AA1, ZWILCH, AMN1, SDF2, SPDYE11, RP11-483G21.3, SCN3B, POU6F1, PTCH2, NPM1P26, MTCO3P22, MAP3K6, AC003002.6, CTD-2521M24.4,
RP11-390M11.1, LAGE3P1, KRT18P31, PTDSS1, RBMX2, NOL10, STEEP1, ZSCAN32, ZNF267, EEF1A1P30, KLHL20, BIN3, GBP1P1, TRIM22, CHMP3, PRXL2C, ZNF599, SLC14A1, RNF8, ZNF202, ATXN1, MS4A10, CFAP46, NDUFAF4, TPST1,
CNOT2, RNF122, FOXI3, MTMR14, GTF3C2, KLHL34, SHISA9, ZNF415P1, CALML4, RP11-849H4.2, KNTC1, TBC1D32, SLU7, ERCC4, THUMPD2, HNRNPA1P14, RPS11P6, RP11-162G10.1, MAST1, SLC16A6P1, FBXO15, C6orf118, RPUSD4, MAP3K7CL, DCUN1D3,
EEF1A1P27, DUOX1, CMKLR1, DSTYK, MTND4P15, RP11-159D12.5, RABL2A, ZNF197, RALGAPA2, DNAJC12, AGGF1P2, POLR2D, TSGA10, ACBD4, ZFR2, ZNF141, AC098614.2, SART3, RGS17P1, RP11-597D13.7, RP11-3D23.1, MIOX, RSU1P2, SHC3, KCNC2,
SUZ12P1, ZNF347, RP11-492I2.1, RPL3P7, CTD-2026D20.3, RSKR, RP11-161H23.10, BAG4, CH17-472G23.4, EEF1A1P19, SPDYE10, LRTOMT, FBXO36, NAP1L2, SNX7, KAT14, HAVCR2, B9D1, CHORDC1, EEF1A1P29, RP11-540B6.2, UNC45B, PIGH, CSNK1E, TLR5,
RP4-756H11.5, SALL4P7, KCNJ3, UFD1, KIAA1755, ZNF134, BCLAF3, XRRA1, B4GALNT3, L3MBTL3, KRT24, RIOK2, ALPK1, RFESD, NUBP1, RPL7L1, CFAP44, RHBDD1, TBC1D8, GPX1P1, DNAAF11, POLA1, SLITRK5, RP11-428P16.2, RP11-15H20.8,
BBOF1, DYNLT2B, CSNK2A3, ERFE, PSG3, TASP1, ZFP90, IGHV3-42, OPRM1, RP11-989E6.13, SLC52A3, AC005077.8, ZNF438, MLLT3, NRBF2, CCDC158, TBR1, HNRNPA1P5, FAN1, ANKRD26, MPHOSPH9, FTLP3, PDHX, OR7E14P, ZNF595
